Organism: Homo sapiens
Source: miEAA, miRPathDB GO Biological process mature

microRNAs (2):
- hsa-miR-34a-3p
- hsa-miR-548l

microRNA set: Mullerian duct regression
